GO term: signal complex assembly
Species: Drosophila melanogaster
Database: Gene Ontology annotations
Description: The aggregation, arrangement and bonding together of a set of components to form a complex capable of relaying a signal within a cell.
Identifier: GO:0007172
Synonyms: signal complex formation
Parent terms: is a regulation of signal transduction; is a protein-containing complex assembly
Aspect: biological process
Evidence codes: IEA electronic annotation

Genes annotated directly (1):
- Fak (Focal adhesion kinase): involved in, IEA
